Thiobacillus denitrificans ATCC 25259: curated Gene Ontology annotations
Source: UniProt-GOA
Evidence codes: EXP inferred from experiment

homoserine O-succinyltransferase activity (molecular function, GO:0008899)
- metAS (Homoserine O-succinyltransferase): enables, EXP PMID:28581482
